Organism: Homo sapiens
Source: miEAA, miRPathDB GO Biological process mature

microRNAs (3):
- hsa-miR-143-3p
- hsa-miR-106a-5p
- hsa-miR-33a-5p

microRNA set: sphingomyelin biosynthetic process
